Gene set: Renal tubular disorder
Species: Homo sapiens
Database: Enrichr library DisGeNET
Set type: genes associated with a disease
Resource: https://www.disgenet.org

Genes (47):
- ABCC10 (ATP binding cassette subfamily C member 10)
- ABCC2 (ATP binding cassette subfamily C member 2)
- AFP (alpha fetoprotein)
- ALB (albumin)
- ATIC (5-aminoimidazole-4-carboxamide ribonucleotide formyltransferase/IMP cyclohydrolase)
- ATP7B (ATPase copper transporting beta)
- BMP7 (bone morphogenetic protein 7)
- CCL2 (C-C motif chemokine ligand 2)
- CHEK1 (checkpoint kinase 1)
- CLCN5 (Cl-/H+ antiporter 5)
- COA5 (cytochrome c oxidase assembly factor 5)
- COA7 (cytochrome c oxidase assembly factor 7)
- COA8 (cytochrome c oxidase assembly factor 8)
- COX10 (cytochrome c oxidase assembly factor heme A:farnesyltransferase COX10)
- COX14 (cytochrome c oxidase assembly factor COX14)
- COX20 (cytochrome c oxidase assembly factor COX20)
- COX6B1 (cytochrome c oxidase subunit 6B1)
- CTNS (cystinosin, lysosomal cystine transporter)
- DES (desmin)
- DKK3 (dickkopf Wnt signaling pathway inhibitor 3)
- EDN1 (endothelin 1)
- EIF2AK3 (eukaryotic translation initiation factor 2 alpha kinase 3)
- FAH (fumarylacetoacetate hydrolase)
- FASTKD2 (FASTK mitochondrial RNA regulator 2)
- FHL5 (four and a half LIM domains 5)
- HAVCR1 (hepatitis A virus cellular receptor 1)
- HNF4A (hepatocyte nuclear factor 4 alpha)
- IL18 (interleukin 18)
- IL1B (interleukin 1 beta)
- KYNU (kynureninase)
- MIR199B (microRNA 199b)
- MT-TN (mitochondrially encoded tRNA asparagine)
- MT-TS1 (mitochondrially encoded tRNA serine 1 (UCN))
- PET100 (PET100 cytochrome c oxidase chaperone)
- PEX19 (peroxisomal biogenesis factor 19)
- PHEX (phosphate regulating endopeptidase X-linked)
- PRKAA2 (protein kinase AMP-activated catalytic subunit alpha 2)
- PRKAB1 (protein kinase AMP-activated non-catalytic subunit beta 1)
- SCO1 (synthesis of cytochrome C oxidase 1)
- SIRT3 (sirtuin 3)
- SLC12A3 (solute carrier family 12 member 3)
- SLC2A2 (solute carrier family 2 member 2)
- SLC34A3 (solute carrier family 34 member 3)
- STAT3 (signal transducer and activator of transcription 3)
- TACO1 (translational activator of cytochrome c oxidase I)
- TXN (thioredoxin)
- UQCC2 (ubiquinol-cytochrome c reductase complex assembly factor 2)
